# 2,4,6-TRICHLOROPHENOL

Organism: Homo sapiens
Source: DSigDB
Evidence: PubChem bioassay activity

Targets (4):
- AHR (aryl hydrocarbon receptor): Potency 60.4474 uM
- CYP3A4 (cytochrome P450 family 3 subfamily A member 4): Potency 31.6228 uM
- NFE2L2 (NFE2 like bZIP transcription factor 2): Ratio Potency (uM) 33.082 uM; Ratio Potency (uM) 42.7935 uM
- PPARG (peroxisome proliferator activated receptor gamma): Potency 27.2328 uM
